Bladder_Liang02_11genes
Homo sapiens, GeneSigDB

Table 1b Down-regulated genes altered  >4-fold after 5-Aza-CdR treatment of the LD419 fibroblast cell line

Tissue: Bladder
Study organism: Human
Platform: Affymetrix array (custom)
Source paper: PMID 11861364, Table1b1

Genes (7):
EZH2, MKI67, CCNA2, CDKN3, MCM2, FOXM1, PCLAF
